Organism: Homo sapiens
Source: ChEA3 tissue library, muscle
Content: genes co-expressed with the factor in samples of this tissue

Co-expressed genes (300):
USP34 TASOR2 GDAP2 BRAF ERCC6L2 CPLANE1 CLOCK MAP3K2 ARHGAP5 ZNF451 ALMS1 SENP6 SETX ARFGEF1 NUFIP2 DMXL1 CHD9 ERBIN AC092881.1 ZNF644 SCAF11 MKLN1 BIRC6 RAPGEF6 BDP1
CAMSAP2 ZNF81 WDFY3 OTULIN ZNF484 BLTP3B TENT2 ATAD2B PIKFYVE ZBED6 ANKRD17 MON2 ZNF460 PDZD8 NBEAL1 APC ZNF148 VPS13C PLEKHA3 BRWD1 NPAT AHI1 ARHGEF12 RICTOR AHCTF1
TMEM33 CDK13 LATS1 DENND4A APLF RP11-437B10.1 ANKRD12 TRPM7 RANBP2 DST TAS2R30 RNF169 AFF4 UBR1 ANKRD36 ATR RLIM RELCH MYO9A WAPL ZNF587B PHC3 MGA NFAT5 VCPIP1
CENPC NF1 ATP11B SENP5 ZNF292 TET2 MED13 ZNF782 RRP8 ITCH CEP192 RALGAPA1P1 PIK3CA MLH3 PTAR1 GPATCH2L TRIP12 PURA HOOK3 CDC42BPA BAZ2B PSMD10P1 ZNF207 ATM CHD1
CCNT1 AP1G1 ZNF805 ST7L RTTN ELK4 ANKRD36C PCNX1 ZNF510 THADA AC002543.2 BACH1 ZBTB11 EBLN2 QSER1 SACS FOXN2 UBR5 XRN1 DOP1A ZZZ3 TAS2R31 SCAF8 SMCHD1 CRYBG3
RALGAPA1 FBXO30 PHIP RP11-474L11.5 SWT1 SETD2 ITPR2 GAPVD1 ATF2 RBAK AP000769.1 LYST USP32 ZNF655 AQR DDX18P1 RP11-176H8.1 ZNF417 ICE1 PHF3 ARID2 SPAG9 KDM4C LMBRD2 CEP295
RLF USP45 MFAP3 LNPEP ZNF407 MAP4K3 CTD-2381F24.1 HELZ KMT2E POLK INVS SCLT1 RP11-526D8.11 INO80D NAA25 LCOR FNIP1 ANKAR ATG2B ZFC3H1 CRLF3 PPP6R3 NIPBL SYNE1 COG3
RC3H2 ZNF121 LARP4 LRRTM2 KDM5A TRIP11 ZBTB20 ZNF573 SBNO1 ZNF559 ZBTB37 SRPK2 AKAP11 HYCC2 SPG11 RP11-351O1.4 MARCHF1 CCDC66 ZDHHC17 BMP2K ZNF638 BRD10 TAS2R64P SLC30A6 PHF20L1
LIN7C ZNF507 STAM2 CDC73 NOTCH2NLA TULP4 DICER1 SMG1P3 NBN UTP20 FANCM ZBTB35 BTBD7 PCNX4 PGGT1B TBL1XR1 EEA1 TOR1AIP2 SMC5 MTMR9 GPR18 AKAP9 LTN1 SLC4A7 RAB11FIP1P1
ZNF141 VPS13A RUFY2 EVI5 ATRX AGFG1 VPS54 INTS6 KIAA0825 KANSL1L DENND4C CEP85L JMJD1C ZFX AFTPH ZFYVE16 ZBTB41 ZDHHC21 RASSF8 WRN CEP350 NCR3LG1 BPTF PWWP2A HMGN1P8
AGO3 ZNF283 ARID4B N4BP2L2 ARFGEF2 TRIM33 MTMR7 TCP11L2 SNX13 INPP4B MBNL2 RELL1 CD160 PDS5A ZNF398 BMPR1A CEP97 RP11-578F21.1 UBE2W GS1-124K5.2 BOD1L1 PIK3C2A ATF6 SMG1P1 RP11-157K17.5
RALGAPB SNRPGP18 SOCS4 MAN1A2 RAB3GAP2 RP11-274B21.1 FTH1P24 PHACTR2 SPICE1 ASH1L ZMYM4 HEATR5B METTL25 AC016549.1 CACYBPP1 ZNF559-ZNF177 HCFC2 RP1-37M3.8 ZNF528 CRYZP1 RBMS3 RIF1 MDM4 VPS13B MTX3

Transcription factor: ZNF800 (zinc finger protein 800)
